# m band

Organism: Homo sapiens
Source: Harmonizome dataset COMPARTMENTS Text-mining Protein Localization Evidence Scores
Set type: cellular component
Association: protein-cellular component associations from automated text-mining of biomedical literature
Measurement: association by text-mining

The midline of aligned thick filaments in a sarcomere; location of specific proteins that link thick filaments. Depending on muscle type the M band consists of different numbers of M lines. (Gene Ontology, GO_0031430)

Genes (107):
MYOM2, TTN, OBSCN, MYOM1, CKM, TRIM55, TRIM54, TRIM63, CAPN3, NEB, OBSL1, ANK1, MYOM3, NRAP, LRRC39, ENO3, KCTD6, MYBPC2, SPTB, ANK2, TCAP, GMEB1, USP13, MYBPC3, DMD,
UNC45B, FHL2, ANKRD2, MEX3D, FN1, TPM1, ARHGEF3, ZC3H13, FERMT2, CMYA5, MYH13, NBR1, YIPF2, PARVA, SMYD1, COPG1, TNNT2, PROK2, XIRP1, MYBPC1, KIFBP, TMBIM4, CCT2, NUAK1, NUAK2,
COMT, PYGB, PYGL, PYGM, ZFPM1, CKMT2, XIRP2, DAG1, MEI1, TMOD3, ZYX, SYNPO2, PTER, BAG2, KHDRBS3, RBBP9, MYL12B, SGCA, MYOZ1, PMP2, UBE2V2, PDE3A, BBOX1, FHL1, SCG3,
VCL, PREB, SHC2, FLNC, SIGLEC10, CA3, LSS, AGL, CD47, TRIP6, GRB10, NKX2-5, EP400, NEBL, PGLYRP1, GRAP2, BCHE, RAB35, PKN1, DNAH8, E2F3, BAG1, PITX2, HAX1, MEF2D,
YIPF1, CKMT1A, TMOD1, PGAM2, MYL1, LBP, PGK1
